# Parabrachial nucleus, lateral division, external lateral part

Organism: Mus musculus (genes given as human orthologs)
Source: Harmonizome dataset Allen Brain Atlas Adult Mouse Brain Tissue Gene Expression Profiles
Set type: tissue
Association: gene-tissue associations by differential expression of gene across tissues
Measurement: gene expression by in situ hybridization

High expression (391):
ERH, TAMM41, DRD5, CEP15, WDR54, FIRRM, ZCCHC4, HTRA4, HIGD1A, OAS2, EIF2AK2, GJA5, RPGRIP1L, ADORA3, IFTAP, CLEC4M, MMS22L, PLPP4, NSUN4, PHTF1, FCHSD1, SALL2, TSPO2, FAM221B, CCT8L2,
APOH, PPP2R5B, GPR68, TMX4, SLC2A10, RC3H1, IRX3, SIMC1, BEGAIN, MCOLN3, RHOBTB1, TMEM150B, KRT39, KLK10, TM9SF2, NOP14, CCDC6, STAG2, GPR39, SCRG1, TOP1MT, CRYGB, ADNP, PTH, MAGEE2,
KCNK5, CYP20A1, PARD3B, DNTTIP1, ITIH4, CIMIP4, ARMCX1, ZMAT1, PCGF3, JMJD6, UPK2, POR, CALCB, MGAT4C, FKBP8, AGK, TCF7L1, PCYT2, SF3B4, PXK, RBM8A, METTL16, NAP1L5, NFE2L3, SMARCAL1,
RARS2, IL40, C3AR1, ROBO3, RAB3A, VSX1, SARNP, KRT40, CENPC, RAB9B, ZMYM1, AP5Z1, UPK1A, ZNF449, ZNF335, SPDEF, ABCC10, LRRC75B, SQLE, CYB5R2, FTO, IL10RA, RPS20, NAE1, GJD3,
WTAP, ATP9A, PCDHB3, TMX3, CXXC4, ATP6V1B1, RWDD1, KLHL1, FBXL2, ZBTB44, PRPF8, UBE3D, LILRB4, MIPOL1, ACKR3, MAP7D3, WNK4, ZNF569, GEMIN8, ENAM, SPATS1, CEP295, FLYWCH1, OTUD6B, RBM12,
BAZ2B, CFAP410, OR51I1, CRYGN, NUP210L, PTPN21, TSKS, KRT79, CFAP184, STC2, IRX4, RUNDC3B, DTNB, UBD, RPS4Y1, MAGEA10, TUBE1, CERS5, RCE1, TNNI3, ADAMTS2, ERI2, SNRPD1, ZNF526, RERG,
EPB41L4A, NFAT5, OPTC, S100A1, TBP, RUFY1, PPP1R3G, PIK3R2, OR2AG1, TBC1D15, TMEM222, PDZK1, PTPRE, ZKSCAN1, FMO2, FARSA, S100A3, AIRIM, TRADD, RICTOR, ZNF266, RHBDL2, LPCAT2, C8A, ZNF646,
PTOV1, ME1, CPM, PKMYT1, PTGER2, MEX3C, PNCK, WDR41, NEUROD4, RAC3, RANBP6, ANKRD16, NSUN3, SPATS2L, SMYD5, ETFBKMT, WAC, SPX, GPANK1, LOC100129924, PCED1A, GIGYF2, SEM1, PWWP3B, PARP12,
LTBP1, TMEM132C, APLN, CFAP20, BRMS1, SOCS5, POF1B, DUSP22, EPC2, LIG3, TRPM8, AIDA, CLDN17, TIGD5, RERE, NHLRC3, CDK6, DNAJC12, RNF25, TMX1, LILRA5, ARL4C, DHTKD1, UFD1, TREML1,
PBX3, PHF12, FOXR2, POLG2, HMGXB4, TRIM14, NOL9, ZNF483, CDX4, NCAM1, XAF1, MSANTD1, TJP2, RRN3, FAM32A, CCPG1, MSMO1, NYAP1, CPXM2, RPS18, VPS37D, RGS7, WDR59, RAB3GAP1, NPNT,
POMT1, PRR29, POLR3D, ZNF212, SMIM1, SAFB2, MADD, UGT1A4, DCAF15, RND3, CDH20, CAVIN3, TPRG1L, HBEGF, RAMAC, SUPT4H1, FHIT, TMEM91, SERPINE1, NUDT2, PCP2, PTPMT1, EIF3E, REV1, FABP2,
RSAD1, IGSF10, PCDHGB5, SVEP1, CBLN1, CCNA2, CITED1, B3GALNT2, ZNF329, EDNRA, ZNF219, RHPN2, SETD1A, C5AR2, PLIN3, DCUN1D3, GPAA1, OR5AR1, POU4F2, PTHLH, GJB5, GSC, MCM5, EIF4E, TNKS,
AQP2, TSC1, ST6GALNAC1, GATA3, STOX2, CEP290, CTR9, DUSP26, PRR5L, RRP1B, GNG13, HIBCH, RBMS3, NTAN1, PFKFB2, FCHSD2, WFDC8, FLJ22184, FEN1, ITGA9, FOXP3, MTSS2, PROX2, CXCR3, USP25,
PRKG1, WDFY2, ERRFI1, MOCS3, LRIF1, ITPRID1, NR6A1, NOG, ZNF773, SOCS4, APOOL, THOC1, ARHGDIB, EXPH5, CPVL, CEP76, UEVLD, GLP2R, KLF11, ARPC5L, KIRREL1, ANKDD1B, EPHB1, ACOT2, STAC,
ZMIZ1, PPL, ORAI3, COXFA4L2, IL33R, DIAPH1, PTPRC, WDR1, SUGT1, CLCA4, SCAMP1, ATP2B3, CEP295NL, HEBP1, SPON1, IRAK1BP1, ODF2, OTOP3, OR1I1, CALB2, LYPD5, SERINC1, SLC22A16, RASA3, NEUROD1,
GDPD2, SLC35E1, CD207, BCLAF1, KBTBD12, HMCN1, DPEP3, TPD52L3, NEK4, C5orf46, ANKRD12, KANSL3, ARHGAP1, XKR6, ATXN7, SLC9A3

Low expression (337):
CLEC4G, HSF2, REC114, MAPK1IP1L, KCNH6, TLR9, SLC25A32, FARS2, NEK8, WDR74, CCDC182, WDR86, ANKRD28, GP6, BTK, CXCL6, COMMD3-BMI1, SCARF2, GEMIN5, TMEM161B, ALKBH3, DPYD, LTF, TEX36, SLC4A1,
UTP4, AZIN1, CCT6B, SLC26A2, HSD17B14, UTP18, RNF186, HEBP2, C10orf62, SPEF1, NKAIN2, C12orf60, SCN7A, CCDC78, SHMT1, PRPH2, CCDC180, F13A1, OR2T6, IL12RB1, PPP1CA, COQ8B, MOS, MCM2, EFCAB7,
UGT3A1, GRHL2, STXBP2, CD46, RIOK1, QPRT, MRPS23, COP1, MKRN1, SSPN, DRC9, KLHL34, MAGT1, BCAT2, TMEM232, GLMP, OR56A3, RPS6KA2, DNAJC17, GATA6, PLAC1, PIK3R4, NEK5, KDF1, KCNK7,
CYTH2, TIMM22, TRAK2, XKR5, PTGS2, ABCB4, LYPD4, OR4M1, CENPO, POLR3C, RAMP1, IBA57, LYPLAL1, GALC, SOCS6, L3HYPDH, CTLA4, STARD6, CNGA1, CLCC1, BACH2, TAPBPL, ZC2HC1B, PRRX1, RCC1L,
TRIM27, FAM53A, BEND3, TMEM38B, TTLL10, DCX, ZNF395, ABHD14A, MUSK, CEP70, RAB11FIP3, CADM2, KRTCAP2, SIM1, RSPH3, IFI35, MTMR10, VPS54, AP1G1, TTC38, EXOC7, TFAP2D, LRRC57, ATP6V1E1, C10orf71,
OR2T8, BBOX1, TRMT1L, C14orf39, NDUFA7, CRACR2A, CCNJ, TNFSF8, SLC25A35, PPIH, FZD2, KIF21B, VRTN, MICAL1, RPP21, ITGA1, MORN3, TNR, COPS7A, OR8D4, DCP1B, PRELID2, EMILIN3, TIPARP, TMEM38A,
EIF4ENIF1, CEACAM19, SLC25A44, PLA1A, DAPL1, MIER2, CHEK2, GATA5, SPATA31G1, ARID5A, BMP3, ZC3H10, CTSS, CSGALNACT1, HK3, SECTM1, ACTL6A, SULT1C2, ADAM17, POC1A, ANGEL2, KPRP, RHOC, RFX2, DDN,
VKORC1, NFATC2IP, DNAH2, MARCO, ARL15, CIMAP1C, PGPEP1L, CCDC134, CXCL10, ERCC8, RNF2, EXOSC2, PIK3C2A, RRAS2, SYT5, TXN2, MICU2, ARSJ, ETNK2, RNF135, TMEM248, CETN3, ZW10, PKP4, ODAM,
SETDB2, H4C16, RD3, PRPSAP1, LSM10, VWA3A, SMYD1, KRT28, RIPK3, MIB1, AP3B1, NDUFS3, FBXW4, PUS10, AREL1, SEC16A, CCNB2, FILIP1, GRK4, HDGFL2, SLC35B3, ALDH1B1, METTL18, RFX3, RAB29,
FLRT1, TGM6, PNLIPRP1, PARP9, SALL3, ZC3H12B, LRMDA, CCDC27, CSNK1G3, SLC7A7, ANKUB1, SLC1A5, UGGT2, CDRT4, ANXA13, LPXN, SDS, UBE2T, ACOT8, PAG1, PPP1R9A, FOXG1, GPR4, GALNT16, SYCE3,
NEURL4, NFATC1, NANOS2, IL34, EIF2S1, CLPX, TRARG1, ABL2, NXN, ADRA2B, ARTN, ZNF790, CSPP1, PLEKHM1, PHOX2A, CXCL16, DNAJA4, FJX1, OR10Q1, CASP8AP2, TMEM62, LRR1, APCS, TIGD4, TRAM2,
HSD17B10, CWC22, PTGR1, SRPK2, PELI1, GCNT2, NCOA2, ZNF648, SPRYD4, SLC16A10, SMTNL2, IL4, DYTN, SLC22A23, NRARP, ZNF263, SPMAP2, EMP3, GAS2L1, ZBED3, PELI2, PPP1R2, ALOX12B, HYCC1, CD3G,
IFIT1B, TOR4A, AKR1D1, CTBP1, OR6F1, CDK5RAP1, POGLUT2, ITIH1, SPTB, UQCRC1, GUCY1B1, GUCY2C, DSP, TNPO3, NPM3, GPR179, OR4C45, ARL6, FANCB, IMPG1, SAG, CMPK1, ALDH1A3, MCRS1, GPR142,
MAP3K10, PXMP2, IL7R, TBC1D32, CD5L, CISH, COMMD1, TMEM54, TMEM121, FSCN1, PITX3, TAF7L
